# BCAR3

Organism: Homo sapiens
Source: Harmonizome dataset Pathway Commons Protein-Protein Interactions
Set type: interacting protein
Association: protein-protein associations from low-throughput or high-throughput protein-protein interaction data
Measurement: association by data aggregation

breast cancer anti-estrogen resistance 3. Breast tumors are initially dependent on estrogens for growth and progression and can be inhibited by anti-estrogens such as tamoxifen. However, breast cancers progress to become anti-estrogen resistant. Breast cancer anti-estrogen resistance gene 3 was identified in the search for genes involved in the development of estrogen resistance. The gene encodes a component of intracellular signal transduction that causes estrogen-independent proliferation in human breast cancer cells. The protein contains a putative src homology 2 (SH2) domain, a hall mark of cellular tyrosine kinase signaling molecules, and is partly homologous to the cell division cycle protein CDC48. Multiple transcript variants encoding different isoforms have been found for this gene. [provided by RefSeq, May 2012] (NCBI Entrez Gene Database, 8412)

Genes (117):
- ACLY (ATP citrate lyase)
- ACTR2 (actin related protein 2)
- AHCY (adenosylhomocysteinase)
- ANXA2 (annexin A2)
- APP (amyloid beta precursor protein)
- ATP2A2 (ATPase sarcoplasmic/endoplasmic reticulum Ca2+ transporting 2)
- ATP5F1B (ATP synthase F1 subunit beta)
- ATXN10 (ataxin 10)
- BCAR1 (BCAR1 scaffold protein, Cas family member)
- CAV1 (caveolin 1)
- CBL (Cbl proto-oncogene)
- CBLB (Cbl proto-oncogene B)
- CDC42 (cell division cycle 42)
- CDCP1 (CUB domain containing protein 1)
- CDK1 (cyclin dependent kinase 1)
- CKAP4 (cytoskeleton associated protein 4)
- CSE1L (chromosome segregation 1 like)
- CTNNA1 (catenin alpha 1)
- CTNND1 (catenin delta 1)
- CTPS1 (CTP synthase 1)
- DNAJA1 (DnaJ heat shock protein family (Hsp40) member A1)
- DNAJA2 (DnaJ heat shock protein family (Hsp40) member A2)
- DNAJA3 (DnaJ heat shock protein family (Hsp40) member A3)
- EEF1A1 (eukaryotic translation elongation factor 1 alpha 1)
- EEF1D (eukaryotic translation elongation factor 1 delta)
- EFNB1 (ephrin B1)
- EGFR (epidermal growth factor receptor)
- EIF2B3 (eukaryotic translation initiation factor 2B subunit gamma)
- EPHA2 (EPH receptor A2)
- EPHB4 (EPH receptor B4)
- ERBB2 (erb-b2 receptor tyrosine kinase 2)
- ERBB3 (erb-b2 receptor tyrosine kinase 3)
- FASTKD4 (FASTK mitochondrial RNA regulator 4)
- FHL2 (four and a half LIM domains 2)
- FUS (FUS DNA/RNA binding protein)
- GAB1 (GRB2 associated binding protein 1)
- GOT2 (glutamic-oxaloacetic transaminase 2)
- GRB2 (growth factor receptor bound protein 2)
- GSPT1 (G1 to S phase transition 1)
- H1-4 (H1.4 linker histone, cluster member)
- H2BC7 (H2B clustered histone 7)
- HADHA (hydroxyacyl-CoA dehydrogenase trifunctional multienzyme complex subunit alpha)
- HNRNPF (heterogeneous nuclear ribonucleoprotein F)
- HNRNPH1 (heterogeneous nuclear ribonucleoprotein H1)
- HNRNPK (heterogeneous nuclear ribonucleoprotein K)
- HSP90AB1 (heat shock protein 90 alpha family class B member 1)
- HSPA1B (heat shock protein family A (Hsp70) member 1B)
- HSPA5 (heat shock protein family A (Hsp70) member 5)
- HSPA8 (heat shock protein family A (Hsp70) member 8)
- HSPA9 (heat shock protein family A (Hsp70) member 9)
- HSPB1 (heat shock protein family B (small) member 1)
- HSPD1 (heat shock protein family D (Hsp60) member 1)
- IARS1 (isoleucyl-tRNA synthetase 1)
- IMPDH2 (inosine monophosphate dehydrogenase 2)
- KHSRP (KH-type splicing regulatory protein)
- KIF5B (kinesin family member 5B)
- KIT (KIT proto-oncogene, receptor tyrosine kinase)
- KPNA1 (karyopherin subunit alpha 1)
- KPNB1 (karyopherin subunit beta 1)
- KRT1 (keratin 1)
- KRT14 (keratin 14)
- KRT17 (keratin 17)
- KRT5 (keratin 5)
- KRT6A (keratin 6A)
- LMNB1 (lamin B1)
- LRRC59 (leucine rich repeat containing 59)
- MET (MET proto-oncogene, receptor tyrosine kinase)
- NASP (nuclear autoantigenic sperm protein)
- NEDD9 (neural precursor cell expressed, developmentally down-regulated 9)
- NOSIP (nitric oxide synthase interacting protein)
- PABPC1 (poly(A) binding protein cytoplasmic 1)
- PCBP1 (poly(rC) binding protein 1)
- PEX19 (peroxisomal biogenesis factor 19)
- PFAS (phosphoribosylformylglycinamidine synthase)
- PFKP (phosphofructokinase, platelet)
- PKP2 (plakophilin 2)
- PPP2R1A (protein phosphatase 2 scaffold subunit Aalpha)
- PSMA2 (proteasome 20S subunit alpha 2)
- PSMD1 (proteasome 26S subunit, non-ATPase 1)
- PSMD2 (proteasome 26S subunit ubiquitin receptor, non-ATPase 2)
- PTK2 (protein tyrosine kinase 2)
- PTK2B (protein tyrosine kinase 2 beta)
- PXN (paxillin)
- RAC1 (Rac family small GTPase 1)
- RCC1 (regulator of chromosome condensation 1)
- RPL23A (ribosomal protein L23a)
- RPL3 (ribosomal protein L3)
- RPRD1A (regulation of nuclear pre-mRNA domain containing 1A)
- RPS29 (ribosomal protein S29)
- RTN3 (reticulon 3)
- RUVBL1 (RuvB like AAA ATPase 1)
- S100A11 (S100 calcium binding protein A11)
- SERBP1 (SERPINE1 mRNA binding protein 1)
- SET (SET nuclear proto-oncogene)
- SFN (stratifin)
- SHC1 (SHC adaptor protein 1)
- SLC25A3 (solute carrier family 25 member 3)
- SLC25A5 (solute carrier family 25 member 5)
- SLC3A2 (solute carrier family 3 member 2)
- STAT3 (signal transducer and activator of transcription 3)
- TARS1 (threonyl-tRNA synthetase 1)
- TMED10 (transmembrane p24 trafficking protein 10)
- TNK2 (tyrosine kinase non receptor 2)
- TPM3 (tropomyosin 3)
- TRIM28 (tripartite motif containing 28)
- TRIM29 (tripartite motif containing 29)
- TSN (translin)
- TUBA1A (tubulin alpha 1a)
- TUBB (tubulin beta class I)
- TXN (thioredoxin)
- UBB (ubiquitin B)
- VCP (valosin containing protein)
- XPOT (exportin for tRNA)
- YES1 (YES proto-oncogene 1, Src family tyrosine kinase)
- YWHAE (tyrosine 3-monooxygenase/tryptophan 5-monooxygenase activation protein epsilon)
- YWHAQ (tyrosine 3-monooxygenase/tryptophan 5-monooxygenase activation protein theta)
- YWHAZ (tyrosine 3-monooxygenase/tryptophan 5-monooxygenase activation protein zeta)

Link: http://www.ncbi.nlm.nih.gov/gene/8412
